# GBX2 (gastrulation brain homeobox 2)

Organism: Homo sapiens
Source: ChEA3 tissue library, hematopoietic
Content: genes co-expressed with the factor in samples of this tissue

Co-expressed genes (300):
FOXD3, VCX, PAGE1, GAGE12J, MAGEA3, SNCG, CTD-2134P3.2, IMPDH1P4, GAGE1, MAGEB1, TMEM247, CSAG1, REEP6, MAGEB2, NMU, PAGE5, LINC01556, MAGEA6, RANBP1, CT47A10, CT47A2, CT47A3, CT47A4, CT47A5, CT47A8,
CT47A9, TNNI3, OR4G1P, CATSPERZ, BCL2L12, MRPL41, KISS1R, MAGEA9, RP4-613B23.5, YDJC, RP11-408A13.2, RP11-555K2.1, PPDPFL, MAGEA9B, RFPL4B, RAP2CP1, SYNGR3, SLC25A24P1, PKP3, TMEM54, MAGEB16, OR4G11P, RAC3, CBS, FOXL2,
FMR1NB, VENTXP3, GAGE2A, MAGEA12, RP11-215A19.2, COLGALT2, XAGE1A, SDF2L1, SOHLH1, HAPLN2, AP000705.6, MAGEA2, RHOXF2, NOTUM, TMUB1, PES1P1, CT55, MAGEA1, UQCRH, DUSP13B, KRT12, ATP5MF, C19orf81, ITPKA, RP13-77O11.8,
SSX15P, OR8A3P, CCNO, HBG1, MDK, XAGE1B, AC004556.1, XAGE3, CD164L2, LSM4, CT47A1, AC009133.22, ASNSP1, UQCRQ, PYCR1, MAGEC1, AP1S1, DSCR8, HBE1, CHAC1, NDUFC2-KCTD14, OPLAH, SNRPG, FDXR, AC012512.1,
LINGO1, ECI1, CCDC116, STAR, AC006538.4, CTD-2269E23.4, DNPH1, UBE2S, RPL23AP24, SEPTIN5, ATP5PF, GAL, VCX3A, BOLA3, SPATC1L, CFAP95, RPL23AP45, FAM178B, CYP1D1P, MED15P4, TUBA3C, RP11-309L24.6, TUFMP1, H2AC1, FGF21,
CCL26, LONP1, GTSF1, SLC25A1, DDIT4, CPED1, GAGE12F, GAGE12G, ART5, SLC4A2, GOLGA2P7, RP11-554D14.2, ASNS, RP13-16H11.9, HBZ, CDC45, RP11-655G22.2, HBBP1, PRAME, RP11-622O11.5, VARS1, PPP1R14A, B4GALNT4, B4GALNT1, CTC-360G5.8,
KLK13, ABCA3, YIF1B, ZNF280A, RPS27, HOXC9, MAGEA2B, ROR2, OR2AT4, IFITM1, COX5B, PDAP1, ERICH2, KRT10, HOXB9, PMPCAP1, RP6-186E3.1, TNNT1, SSX1, LAGE3, RP11-555K2.2, CBARP, ARHGEF25, NDUFS6, JAG2,
NOL7, MEIOB, CTXN1, CELSR2, C1QL4, VENTXP5, OR51Q1, CIMAP1D, S100A1, EIF4EBP1, HEPH, CHCHD2, CTAG2, HSPE1, TRAP1, RP11-86K22.1, ARHGAP39, CSAG3, PHF19, SLC26A10P, VCX3B, HMGA1P1, CU104787.1, MAGEC2, ISL2,
OR8G3, RP11-401G5.1, NDUFAB1, COX8A, AC103563.3, CYP2F2P, SPDYC, PRELID1, RHEB, GJD3, DCAF4L2, FLNC, MYBPHL, COMTD1, RP11-564D11.3, ARVCF, GLRX2, COX7A2, VPS37D, SESN2, ATP5MGP6, CTD-2535L24.2, PDCD5, TAL2, SNAI1P1,
CKS1B, RP11-357K9.2, RP11-805F19.4, TOMM5, HBG2, SLIRP, RP11-347H15.5, EEF1A2, HNRNPLP2, NAA11, OR7E12P, PLCD1, KLK1, SSBP1, DUSP9, RP11-702C7.1, COX6B1, GAGE2E, PACSIN3, RP11-419C19.1, ENDOG, CCDC106, LUZP4, UBAC1, NCOR1P2,
BNIP3, NOC2L, MAG, DSCR4, MDH2, TRIB3, RP11-81B23.1, RPP21, COXFA4, RPL23AP21, CSPG5, LTBP4, NXF2, ALDH1A2, GRIN2D, AARS1, PALM3, UQCR10, RBM48P1, UBE2L3, RPA3, AURKAIP1, DVL1, PYCR2, BUD31,
FOXA3, SEM1, COX5A, PLAAT1, NUDC, CICP23, CDT1, CYC1, H2AZ1, PDLIM4, MRPL40, AMH, MICOS10, PFDN6, SNTA1, CYP4F27P, HJV, ARHGAP6, HMGA1, SIX5, SARS1, CYCS, WBP1LP10, MAD2L2, CAMSAP3
